Organism: Homo sapiens
Source: Harmonizome dataset COSMIC Cell Line Gene CNV Profiles
Set type: cell line
Association: gene-cell line associations by copy number variation of gene across cell lines
Measurement: copy number variation by microarray

High copy number (60):
- MIR5692B (microRNA 5692b)
- MIR1252 (microRNA 1252)
- PAWR (pro-apoptotic WT1 regulator)
- SYT1 (synaptotagmin 1)
- PPP1R12A (protein phosphatase 1 regulatory subunit 12A)
- RASSF9 (Ras association domain family member 9)
- GLIPR1L2 (GLIPR1 like 2)
- HOTAIR (HOX transcript antisense RNA)
- ALX1 (ALX homeobox 1)
- HOXC13 (homeobox C13)
- HOXC12 (homeobox C12)
- GLIPR1L1 (GLIPR1 like 1)
- MIR196A2 (microRNA 196a-2)
- HOXC11 (homeobox C11)
- HOXC10 (homeobox C10)
- HOXC9 (homeobox C9)
- KRR1 (KRR1 small subunit processome component)
- CAPS2 (calcyphosine 2)
- GLIPR1 (GLI pathogenesis related 1)
- MIR4699 (microRNA 4699)
- MIR617 (microRNA 617)
- MYF5 (myogenic factor 5)
- LGR5 (leucine rich repeat containing G protein-coupled receptor 5)
- TSPAN8 (tetraspanin 8)
- MIR618 (microRNA 618)
- SNORA70 (small nucleolar RNA, H/ACA box 70)
- LIN7A (lin-7 cell polarity scaffold A)
- IFNG (interferon gamma)
- OTOGL (otogelin like)
- IL22 (interleukin 22)
- ACSS3 (acyl-CoA synthetase short chain family member 3)
- PTPRQ (protein tyrosine phosphatase receptor type Q)
- MYF6 (myogenic factor 6)
- IL26 (interleukin 26)
- DYRK2 (dual specificity tyrosine phosphorylation regulated kinase 2)
- LLPH (LLP homolog, long-term synaptic facilitation factor)
- TMBIM4 (transmembrane BAX inhibitor motif containing 4)
- IRAK3 (interleukin 1 receptor associated kinase 3)
- HELB (DNA helicase B)
- SAXO6 (stabilizer of axonemal microtubules 6)
- GRIP1 (glutamate receptor interacting protein 1)
- HMGA2 (high mobility group AT-hook 2)
- LOC100507250 (uncharacterized LOC100507250)
- SNORA70G (small nucleolar RNA, H/ACA box 70G)
- RAP1B (RAP1B, member of RAS oncogene family)
- CAND1 (cullin associated and neddylation dissociated 1)
- NUP107 (nucleoporin 107)
- MIR1279 (microRNA 1279)
- CPSF6 (cleavage and polyadenylation specific factor 6)
- LYZ (lysozyme)
- YEATS4 (YEATS domain containing 4)
- SLC35E3 (solute carrier family 35 member E3)
- FRS2 (fibroblast growth factor receptor substrate 2)
- CPM (carboxypeptidase M)
- LOC100130075
- MDM2 (MDM2 proto-oncogene)
- PHLDA1 (pleckstrin homology like domain family A member 1)
- NAP1L1 (nucleosome assembly protein 1 like 1)
- AEBP2 (AE binding protein 2)
- PLEKHA5 (pleckstrin homology domain containing A5)

Low copy number (3):
MIR605, PNPLA4, STS

Set: JAR
